microRNA set: Chemical and Drug Induced Liver Injury
Species: Mus musculus
Database: miEAA, MNDR mature

microRNAs (1):
mmu-miR-150-5p
